Organism: Bos taurus
Source: Gene Ontology annotations
Aspect: biological process
Evidence codes: IBA biological aspect of ancestor; IDA direct assay

Genes annotated directly (5):
- CSN1S1 (casein alpha s1): involved in, IDA (happens during lactation; occurs in mammary gland) PMID:3585228; IDA (occurs in mammary gland; happens during lactation) PMID:3585228; IBA
- CSN1S2 (casein alpha-S2): involved in, IDA (happens during lactation; occurs in mammary gland) PMID:3585228
- CSN2 (casein beta): involved in, IDA (happens during lactation; occurs in mammary gland) PMID:3585228
- CSN3 (casein kappa): involved in, IDA (happens during lactation; occurs in mammary gland) PMID:3585228
- LALBA (lactalbumin alpha): involved in, IDA (happens during lactation; occurs in mammary gland) PMID:3585228

GO term: response to 11-deoxycorticosterone
Any process that results in a change in state or activity of a cell or an organism (in terms of movement, secretion, enzyme production, gene expression, etc.) as a result of a 11-deoxycorticosterone stimulus.
Identifier: GO:1903496
Parent terms: is a response to mineralocorticoid; is a response to alcohol; is a response to ketone
